Structure: peripheral nervous system ganglion
Species: Mus musculus
Database: Alliance of Genome Resources curated wild-type expression
Identifier: EMAPA:32814
Parent terms: is a ganglion; part of peripheral nervous system
Child terms with annotated genes: spinal ganglion (3783); autonomic ganglion (832)
Aspect: anatomical structure
Further genes annotated only to more specific terms: 3869

Genes expressed here (14):
- Cyfip1 (cytoplasmic FMR1 interacting protein 1): (TS22, RNA in situ) PMID:9756361
- Gap43 (growth associated protein 43): (TS17, immunohistochemistry) PMID:12106019; (TS17, RNA in situ) PMID:12106019
- Gfra3 (glial cell line derived neurotrophic factor family receptor alpha 3): (TS22, RNA in situ) PMID:10482239
- Gfra4 (glial cell line derived neurotrophic factor family receptor alpha 4): (TS24, RNA in situ) PMID:10860579; (TS27, RNA in situ) PMID:10860579; 2 more
- Gsk3b (glycogen synthase kinase 3 beta): (TS22, immunohistochemistry) PMID:12065620
- Hint1 (histidine triad nucleotide binding protein 1): (TS25, RNA in situ) PMID:12748294; (TS23, RNA in situ) PMID:12748294
- Itga4 (integrin alpha 4): (TS15, immunohistochemistry) PMID:7526952
- Men1 (multiple endocrine neoplasia 1): (TS20, RNA in situ) PMID:10341092
- Phox2a (paired-like homeobox 2a): (TS16, RNA in situ) PMID:11809799; (TS17, RNA in situ) PMID:11809799
- Plxna3 (plexin A3): (TS17, RNA in situ) PMID:18262512
- Plxna4 (plexin A4): (TS15, RNA in situ) PMID:18262512; (TS17, RNA in situ) PMID:18262512
- Ret (ret proto-oncogene): (TS28, RNA in situ) PMID:10860579; (TS20, RNA in situ) PMID:10860579; 2 more
- Sox10 (SRY (sex determining region Y)-box 10): (TS17, immunohistochemistry) PMID:20399766; (TS21, RNA in situ) PMID:12417529
- Th (tyrosine hydroxylase): (TS23, immunohistochemistry) PMID:22988430
